Organism: Homo sapiens
Source: Human Phenotype Ontology gene annotations

Genes with this phenotype in their diseases (2):
- SLC6A8 (solute carrier family 6 member 8): creatine transporter deficiency (OMIM:300352)
- SLC16A2 (solute carrier family 16 member 2): Allan-Herndon-Dudley syndrome (OMIM:300523)

Phenotype: Underfolded superior helices
A condition in which the superior portion of the helix is folded over to a lesser degree than normal.
Identifier: HP:0008583
Parent terms: is a Underfolded helix
